Organism: Homo sapiens
Source: ChIP-Atlas target genes
Method: ChIP-seq peaks within 1 kb of the transcription start site, averaged over public experiments; at most 1,000 genes are listed

Genes ranked by mean peak score (1000):
NUTF2, CENPT, MTPN, LUZP6, HDAC1, SMN2, SMN1, MFSD8, ABHD18, CYP4V2, PLCD3, ACBD4, TMEM95, UBE2H, SLC7A2, EIF3M, GFER, DKKL1, THUMPD1, PBLD, HNRNPH3, KLHL20, CDAN1, C17orf58, ATP6AP1,
RHPN2, LUC7L3, NDUFC1, NAA15, PPP1R16A, ZMYM5, INVS, ERP44, EIPR1, PCGF6, HRCT1, NOP16, HIGD2A, SRR, SMG6, SLC9D1, DCUN1D2, XXYLT1, RFC2, BMI1, CCDC34, FHIP2B, METTL1, EEF1AKMT3, DDX52,
SLC25A15, TCTN3, RBM6, YIF1B, ZNF615, CDC37, TMPRSS9, RPS29, ZC3H4, PLCB1, STEAP1, AFG3L2, PHKG2, RRM2, ADPRHL1, CREM, MUL1, RPL6, TARS3, MOB3A, IZUMO4, SNRPE, MRPL45, RBM5, MATCAP2,
ANLN, DHX30, ZBTB11, RAB11FIP2, CEBPG, NIPA1, PCBD2, ZNF138, DRC8, RAB40C, BEND3, ADAM10, PCOLCE2, RALY, FBXO31, MRPL42, MRPS10, SNX30, TTC33, ZNHIT1, PLOD3, TNRC6A, H1-0, GGA2, SLX9,
DHRS13, CCNG2, NDUFB10, FBXO22, TXNL4B, DHX38, JAK2, RPL13A, DUSP12, ACOT12, RPSA, TIPIN, HMGN1, DDB2, UBE2D3, HDAC2, NRN1, FGF8, TET3, ERCC2, KCNE1, SERTAD3, ZBTB38, MRPL20, ADO,
UBE2J1, BAZ1A, ARPC1B, ZCCHC3, FZD1, NECTIN2, GPX1, PDCD7, CYP20A1, AGMAT, SLC25A39, PIP5KL1, MARS1, ARHGAP9, BBS5, HAGH, ZNF570, CCZ1B, RAD21L1, WDR3, GUK1, GDAP2, ZNF576, TIGD4, IRGQ,
ARFIP1, INTS12, GSTCD, NAA20, SMYD3, SCAMP2, SPAG1, FAM161B, COQ6, CCSAP, STN1, KEAP1, CARMIL1, ATP6V1H, ANAPC11, ALYREF, GALNT1, NPAS4, SLC25A1, SOD1, KCTD3, LCN6, SLC1A5, DRG1, HNRNPL,
TNS2, GPHRB, DPY19L3, EPB41L3, F11R, IQCE, MTFR1, COA6, CRABP2, RAD52, IFNGR2, ABI2, EIF4A3, C7orf25, POLI, CYBC1, LRRC42, IFT25, MRPS5, ASF1A, HPS6, RAPH1, PRPF40B, CLASP1, PSMF1,
LATS2, MVD, XPC, LSM3, GFI1B, TPT1, CNKSR3, NMRK1, MIA2, PIK3R1, ZNF623, HELB, ANXA9, TMCO4, NME4, SNRPD2, ZNF594, USP7, HINT3, MTRFR, SNX15, TST, MPST, MORN4, IFIT3,
RHNO1, FOXM1, ELAC2, SAMD8, POPDC3, PPP2CB, POC5, SLC25A11, RNF167, SURF4, PLIN3, ABTB3, POU4F1, ARFGEF2, DAGLB, IPO13, TMEM120A, SERGEF, ZNF25, POLR3B, MCTP1, UNG, SAMTOR, ARHGEF28, TAF8,
MRPL19, NME6, RGS7, LIFR, SLC13A3, ZFAND6, IQSEC3, ALKBH2, STPG1, NIPAL3, CIROP, SKIL, APPL2, TUBD1, RPS6KB1, ADARB1, FUT5, COX10, CFB, PPM1F, SPIDR, NAGA, NUCB2, SHLD2, GLUD1,
DHX8, TRAPPC8, PTGR2, PPIL1, MPG, UBOX5, FASTKD5, COMT, SLC35E2A, NDUFAF5, ESF1, ITM2C, IL33, IMP3, NCOA7, LYRM9, C8orf88, OGG1, PRDX3, PIGH, PPIL3, NIF3L1, TMBIM1, TNFRSF1A, RITA1,
DDX54, XKR7, RAD54L2, TULP2, NUCB1, TATDN2, GTPBP3, ANO8, SLC35E2B, POGLUT3, DIPK1A, CAPNS1, ANKRD50, NFKBIA, ART5, ZBTB40, SNX11, COBLL1, ZNF784, SLC8A2, GPN3, FAM216A, SF3B6, FAM228B, CCZ1,
GPR108, MASP2, ZNF687, KPNB1, DNAJC6, RAVER2, HNRNPA3, FBXW2, EPHX1, RWDD2B, SLC41A2, SQSTM1, MGAT4B, RSRC1, KRCC1, SRRT, C19orf12, CNPY3, VPS4B, ALKBH5, LHPP, USP53, ZCWPW1, MEPCE, TOMM40,
EGLN2, MARCHF2, PEX39, TTC8, POMK, OS9, ANXA2R, TROAP, SPON2, DOCK7, ZFYVE16, WDR20, HSP90AA1, TTC21B, PRR13, YTHDF3, CHLSN, AAR2, AOPEP, NEMF, MOXD1, SEL1L, HIF1AN, TSLIG3C, PSMD9,
HPD, HLCS, B3GALNT2, SNRPC, DHRS4, DLGAP5, RABGEF1, GNAI2, ANAPC7, METTL21A, FICD, CCL26, BACE2, ACVRL1, PARL, ARL2, SNX25, CFAP97, SCFD1, TWSG1, OSBPL9, MRPL38, MYADM, NSUN3, NIT2,
DHFR2, SYCN, NR5A1, SUOX, KCTD14, TBC1D12, MTOR, MDM4, SH3GLB1, PHACTR4, MTIF2, ITPR3, CABIN1, TIMM44, WARS2, ZNF461, TSTD3P, RNF207, MAK16, TMCC2, PIR, FBXO30, GRAMD1A, KPNA5, PCCA,
ZNF74, ZNF624, SYT11, JMJD8, SOD2, ASCC3, BRD4, TAGLN2, SMARCC2, ADPRS, ZNF484, GNA13, SPAG7, MBNL2, SPHK1, ATG4D, ZZEF1, MOB1A, CYB5D2, GBE1, UTP18, MBTD1, NCKAP1, ZDHHC9, DISP1,
MGST2, BAX, CPVL, PON2, ATP8B3, BAIAP2, NSMCE4A, CLCF1, SGF29, ZNF655, PSTK, CIBAR2, LIAT1, MIA3, ACTR2, CABCOCO1, POLR2J2, BTBD1, UROC1, STIP1, SETX, AGAP1, LZTS3, CRISPLD1, EPRS1,
TBC1D10B, MYL11, KCNK9, NAP1L1, METTL23, JMJD6, TAF1B, IL4R, MICB, DYNLRB1, ASGR1, SARS2, MRPS12, PPIL4, MED1, CYB5R3, MRPS21, FAM151B, ANKLE2, TAF6, CNPY4, ANKRD40, ERF, LRRC10B, ZKSCAN8,
XRN2, SLC24A1, INTS14, TKFC, DDB1, CRYBG3, PLCXD1, PDIA6, PA2G4, MPP2, PRNP, MAP2K7, ZNF71, WFDC3, DNTTIP1, ZNF107, MTMR2, CYTH3, MXRA7, N4BP2L2, EIF2AK1, HIGD2B, BBS4, FAM3C, TSPAN7,
OTUD1, PHAF1, HBP1, CASP8AP2, PC, SLC25A46, NINJ1, ANKRD54, NIPSNAP2, BBS10, MOSPD3, CENPM, ARHGEF3, CD46, ATG10, SECISBP2, TMEM9, B3GNT3, TMEM132B, NDUFV3, MRGPRF, UTP15, ANKRA2, ZNF829, ZNF568,
MFSD1, CCNT2, GIGYF1, PLD1, AHCY, CMBL, SEPTIN7, KCTD17, FDXACB1, CFAP68, PLSCR4, CENPA, SPOPL, NDUFS8, RAD51D, MMP15, SNX5, MGME1, TMEM14B, PLOD1, TBC1D9B, CPNE8, STEAP2, GPR176, PCYOX1,
ZFYVE19, DNAJC17, PIGO, DCAF1, GOLGA5, LAMA5, RIOX2, RAB32, URGCP, UBE2D4, TSC1, DDX59, CCDC136, KCTD7, MELTF, LGALS3BP, BAG2, STEAP1B, SRGAP1, TTLL4, NAA40, ABCC6, POMT1, SLC2A3, ILF2,
BCL7B, MOB3C, ARHGAP45, SF3A2, PLEKHJ1, ACOT6, CKLF-CMTM1, CKLF, TRAF6, RAG1, TMEM192, FAM32A, SEC14L4, SPRY4, MRPS2, PIERCE1, GRSF1, TMEM62, TOM1, RNF139, LPIN2, ZNF101, MISO1, IMMT, RHBDD1,
NEXN, RIC8B, ZNF605, EVI5, COQ7, SEPTIN9, MTRNR2L2, FBXL18, ARCN1, RETSAT, TIMP2, STK39, AMPD3, SFT2D2, APOM, MFAP3L, ANXA4, AAK1, IFIT5, RNF41, NDFIP2, ZNRF1, GANC, SPRYD7, METTL16,
TENT4B, TSPAN3, RUSC1, BRIX1, TRMT61A, PPP6R2, DYNC2H1, PAGR1, STX17, PSMA4, ELAC1, LYL1, TELO2, SUMF2, HEATR3, THOC5, ARMC5, YWHAG, TRIM33, CCT5, ATPSCKMT, ZNF714, POLR2D, CAMKK2, RAB30,
LMTK1, NRDC, PTK2, BRSK2, RCC1L, NR1H3, LIN9, CEP295, PRM2, VAX2, NFILZ, EEF1D, TMED2, MORC2, GID8, DIDO1, VARS1, INTS10, SNX4, SUSD5, PROCR, IQSEC1, SYCE2, ZNF319, USB1,
EPHX2, UBXN2B, NUP214, IDI1, GLIS2, CTDP1, PDCD5, FRMD4A, AIF1L, FBXO6, TMEM150A, GLYCTK, WDR70, GRK6, IGSF3, FNTA, RGPD8, RGPD5, PVR, SAAL1, LARP1, PHTF1, NOP58, RPP40, LSM8,
NXPH4, RRP1, RPS6KB2, SRF, DENND4A, CA11, GET1, TRAF3IP2, GFAP, C9orf40, ZNF724, PCLAF, WWOX, TTC23L, ZMYM2, SLCO4C1, CHUK, RPLP2, MBIP, EMB, HMBS, GPI, ATP6V0A2, TM2D1, GPR107,
KLHL27, SGPL1, ATP5MC1, GON4L, DNAJC11, PPP1R18, IL17RA, HSDL2, ZNF853, RRS1, RPS7, PARD6B, CRTC3, TTC32, TAF13, RBCK1, RPL30, SSR3, DNPH1, R3HCC1L, ECI1, IKBIP, SKA1, KLHL12, FLYWCH2,
RGPD6, HNRNPF, ANXA7, MVB12A, BST2, SLC47A1, HEY1, SLC7A1, MYBPHL, MBLAC1, TSACC, CCT3, TRIP12, FBXO36, SLC25A44, RHBDD3, EWSR1, IFT22, PARD6A, ACD, SPATA13, ZNF680, ZBTB21, SNRNP48, ITGA3,
GTF2E2, BBLN, ENHO, MMP23B, TMA16, FNBP4, COQ8A, NCOA5, MAP4, MED12, TMEM242, PTRH2, PSMC3IP, KIFBP, PSPH, BLTP2, ZNF284, SCO2, KLHL11, MIS12, DERL2, CDC25B, C12orf57, ASL, GINS1,
LDLR, PDE4D, DCTN6, SNRPB, PLEKHA3, SECISBP2L, DUSP10, TGFBR3L, SLC25A21, NPHP3, STOML1, PNMA6E, TP53BP2, TAF6L, ARK2N, MAPK3, SPACA6, GAREM2, LYRM2, SYCP2L, NFATC4, NDUFAF1, AP3B2, CEP68, UBE2E1,
PLEKHG5, PAX6, CR2, MARCHF7, GSK3A, CHST15, THAP3, RTN2, EML1, SLC49A4, GTF2H2, ARPC1A, RNF19B, DYNLT3, NDUFA12, TTLL12, NT5DC1, ACTR6, TSC2, NTHL1, ZNF497, COX14, TRAPPC4, SIAH1, GTF3C6,
ELOVL7, NRSN2, HIBADH, GTF2H2C_2, GET3, TUBB6, SPTAN1, GTF2H2C, DFFB, CEP104, ZNF517, UVSSA, ZNF567, LNPEP, TMEM179, RAB11FIP1, FZD2, COPE, RC3H1, CRTC2, TINF2, SULF1, KRT19, ZNF518A, ADAMTS9,
NME3, HSPB1, CCDC88A, RINT1, DHX37, FBRS, BRWD1, ATP5IF1, GNA12, GCHFR, WAC, GPATCH4, NUDT6, MOCOS, ASB1, GRIP1, GARIN5A, EMC10, NCK1, MTRNR2L8, CC2D1B, C6orf136, DNAJC22, ST7L, INA,
CAPZA1, BIRC6, NUP54, AGGF1, SLC2A13, ZNF681, TP53I3, PYCR2, CPLX2, SMTNL2, PGAM5, ZNF805, TSPAN10, NPLOC4, FSIP1, DIPK1B, PDK2, FARP2, GTF2IRD2B, ITPKC, COQ8B, CDK12, DNAJB4, GOLGA3, SEC23A,
TMEM248, TMEM87A, MAP2K1, ALDH9A1, SLC37A3, POFUT1, PLAGL2, NUPR1, FUBP1, FITM2, CARD10, SCAF8, EID2B, ZNF222, RNF187, GTPBP4, ARSL, SH2B1, SMAGP, DYNLRB2, CADM4, SAP18, ARFGEF3, RTF1, RBM33,
PUS7L, IRAK4, B4GALNT3, NAPRT, ZNF440, SIVA1, LRRC59, SPAG4, MAPT, CCNY, H1-3, SLC30A6, TCTN1, CD34, GYG2, DCDC2, TPM3, PRUNE1, MINDY1, ABR, PIGV, CCNO, ZNF764, EIF4EBP2, ARMH3

Factor: ZNF770 (zinc finger protein 770)
